vas deferens precursor
Caenorhabditis elegans, Alliance of Genome Resources curated wild-type expression

blast cell that divides to become mostly vas deferens cells (and a few seminal vesicle cells).

Identifier: WBbt:0008357
Parent terms: is a blast cell; part of gonadal primordium male

Genes expressed here (1):
- lnkn-1 (Protein linkin): (L3 larva Ce, in situ reporter) PMID:25437307; (adult Ce, in situ reporter) PMID:25437307; 1 more
